Phenotype: osteoclast
Species: Danio rerio
Database: ZFIN single-gene phenotypes, by affected structure or process
Description: A specialized phagocytic cell associated with the absorption and removal of the mineralized matrix of bone tissue, which typically differentiates from monocytes.
Identifier: ZFA:0009047
Parent terms: is a anatomical entity; is a cell
Aspect: zebrafish anatomy

Genes whose perturbation gives this phenotype (4):
- col1a1a (collagen, type I, alpha 1a): (vesicle increased amount) col1a1a<dc124/+> (AB) ZDB-PUB-220315-18; (vacuole increased amount) col1a1a<dc124/+> (AB) ZDB-PUB-220315-18
- csf1ra (colony stimulating factor 1 receptor, a): (decreased amount) csf1ra<j4e1/j4e1> ZDB-PUB-201120-110; (apoptotic process increased occurrence) csf1ra<j4e1/j4e1> ZDB-PUB-201120-110; (apoptotic process decreased occurrence) csf1ra<j4e1/j4e1> ZDB-PUB-201120-110
- mafbb (v-maf avian musculoaponeurotic fibrosarcoma oncogene homolog Bb): (increased amount) mafbb<zf3556/+>; zf3555Tg (AB) ZDB-PUB-210407-42; (decreased amount) mafbb<zf3556/+>; zf3555Tg (AB) ZDB-PUB-210407-42
- spi1b (Spi-1 proto-oncogene b): (decreased amount) spi1b<hkz4/hkz4> ZDB-PUB-201120-110; (apoptotic process increased occurrence) spi1b<hkz4/hkz4> ZDB-PUB-201120-110; (apoptotic process decreased occurrence) spi1b<hkz4/hkz4> ZDB-PUB-201120-110
